# RNA transport

Organism: Dictyostelium discoideum
Source: Gene Ontology annotations
Aspect: biological process
Evidence codes: IEA electronic annotation

The directed movement of RNA, ribonucleic acids, into, out of or within a cell, or between cells, by means of some agent such as a transporter or pore.

Genes annotated directly (1):
- sid1 (systemic RNA interference defective protein 1): involved in, IEA

Further genes annotated to more specific terms (48):
DDB_G0287633, nup62, DDB_G0279039, xpot, ncbp2, DDB_G0279663, DDB_G0288355, nup133, thoc7, DDB_G0282431, DDB_G0278851, DDB_G0267918, helC, DDB_G0293878, nup155, prmt1, DDB_G0274327, DDB_G0269502, DDB_G0267642, ncbp1, DDB_G0285361, nup98, DDB_G0276109, xpo5, DDB_G0277383,
nup93, DDB_G0272200, thoc6, DDB_G0274915, thoc2, nup107, DDB_G0292662, DDB_G0284241, rae1, ranA, DDB_G0274789, ranB, DDB_G0272294, DDB_G0286455, DDB_G0276031, DDB_G0288073, DDB_G0293534, thoc1, nup85, DDB_G0279367, slbp, DDB_G0285363, DDB_G0289573

Identifier: GO:0050658
Parent terms: is a nucleic acid transport; is a establishment of RNA localization
Child terms with annotated genes: RNA import into nucleus (1); RNA export from nucleus (44); mRNA transport (37); snRNA transport (2); tRNA transport (1)
